# Single transverse palmar crease

Organism: Homo sapiens
Source: Enrichr library DisGeNET
Set type: genes associated with a disease
Resource: https://www.disgenet.org

Genes (49):
- DDX11 (DEAD/H-box helicase 11)
- CKAP2L (cytoskeleton associated protein 2L)
- PEX6 (peroxisomal biogenesis factor 6)
- GDF5 (growth differentiation factor 5)
- BMP4 (bone morphogenetic protein 4)
- GATA1 (GATA binding protein 1)
- MED12 (mediator complex subunit 12)
- RNU4ATAC (RNA, U4atac small nuclear)
- VAC14 (VAC14 component of PIKFYVE complex)
- DPAGT1 (dolichyl-phosphate N-acetylglucosaminephosphotransferase 1)
- PEX1 (peroxisomal biogenesis factor 1)
- SMARCAD1 (SNF2 related chromatin remodeling ATPase with DExD box 1)
- NOG (noggin)
- EXTL3 (exostosin like glycosyltransferase 3)
- IFT122 (intraflagellar transport 122)
- UBE3B (ubiquitin protein ligase E3B)
- DOCK6 (dedicator of cytokinesis 6)
- DLX4 (distal-less homeobox 4)
- PEX5 (peroxisomal biogenesis factor 5)
- EHMT1 (euchromatic histone lysine methyltransferase 1)
- NIPBL (NIPBL cohesin loading factor)
- OFD1 (OFD1 centriole and centriolar satellite protein)
- G6PC3 (glucose-6-phosphatase catalytic subunit 3)
- BHLHA9 (basic helix-loop-helix family member a9)
- RPS23 (ribosomal protein S23)
- CREBBP (CREB binding lysine acetyltransferase)
- TGDS (TDP-glucose 4,6-dehydratase)
- RPS6KA3 (ribosomal protein S6 kinase A3)
- TCF4 (transcription factor 4)
- FGD1 (FYVE, RhoGEF and PH domain containing 1)
- FIG4 (FIG4 phosphoinositide 5-phosphatase)
- B4GALT7 (beta-1,4-galactosyltransferase 7)
- SETBP1 (SET binding protein 1)
- ARID1B (AT-rich interaction domain 1B)
- ANKRD11 (ankyrin repeat domain 11)
- UBR1 (ubiquitin protein ligase E3 component n-recognin 1)
- EP300 (EP300 lysine acetyltransferase)
- SMOC1 (SPARC related modular calcium binding 1)
- SIN3A (SIN3 transcription regulator family member A)
- VPS13B (vacuolar protein sorting 13 homolog B)
- PIEZO2 (piezo type mechanosensitive ion channel component 2)
- B3GLCT (beta 3-glucosyltransferase)
- PEX12 (peroxisomal biogenesis factor 12)
- LIFR (LIF receptor subunit alpha)
- PEX2 (peroxisomal biogenesis factor 2)
- ATR (ATR checkpoint kinase)
- RPL10 (ribosomal protein L10)
- TFAP2A (transcription factor AP-2 alpha)
- RBM10 (RNA binding motif protein 10)
